structural constituent of myelin sheath
Rattus norvegicus, Gene Ontology annotations

The action of a molecule that contributes to the structural integrity of the myelin sheath of a nerve.

Identifier: GO:0019911
Parent terms: is a structural molecule activity
Aspect: molecular function
Evidence codes: IBA biological aspect of ancestor; IDA direct assay; IEA electronic annotation; IMP mutant phenotype; ISO sequence orthology; TAS traceable author statement

Genes annotated directly (5):
- Mobp (myelin-associated oligodendrocyte basic protein): enables, IDA PMID:7989345; ISO
- Ncmap (noncompact myelin associated protein): enables, IDA PMID:18650334; IEA; IBA
- Mbp (myelin basic protein): enables, IMP PMID:10212300; TAS PMID:14580679; IEA
- Mal (mal, T-cell differentiation protein): enables, IDA PMID:12153479; IBA; ISO
- Plp1 (proteolipid protein 1): enables, IMP PMID:3476944; IBA

Genes annotated directly: enables, IBA (4):
Mal2, Gpm6b, Cmtm8, Pllp
